# 3'-5' exonuclease activity

Organism: Saccharomyces cerevisiae S288C
Source: Gene Ontology annotations
Aspect: molecular function
Evidence codes: IDA direct assay; IEA electronic annotation; ISS sequence or structural similarity

Catalysis of the hydrolysis of ester linkages within nucleic acids by removing nucleotide residues from the 3' end.

Genes annotated directly (7):
- APN2 (DNA-(apurinic or apyrimidinic site) lyase APN2): enables, IDA PMID:30778235
- MIP1 (DNA-directed DNA polymerase gamma MIP1): enables, IDA PMID:20601675
- MRE11 (MRX complex nuclease subunit): enables, IDA PMID:11454871
- REX3 (RNA exonuclease): enables, ISS PMID:9396823
- REX4 (putative 3'-5' exonuclease): enables, IEA; ISS PMID:9396823
- RNH70 (Rnh70p): enables, ISS PMID:9396823
- RRP6 (exosome nuclease subunit RRP6): enables, IEA

Further genes annotated to more specific terms (20):
- SUV3 (ATP-dependent RNA helicase SUV3)
- PAN2 (poly(A)-specific ribonuclease)
- USB1 (phosphoric diester hydrolase)
- YBL055C (3'-5'-exodeoxyribonuclease)
- NGL1 (RNA exonuclease)
- DPB4 (DNA polymerase epsilon noncatalytic subunit)
- POL3 (DNA-directed DNA polymerase delta POL3)
- POL32 (DNA polymerase delta subunit POL32)
- DIS3 (exosome catalytic subunit DIS3)
- POP2 (CCR4-NOT core DEDD family RNase subunit POP2)
- NGL3 (3'-5' poly(A) RNA exonuclease)
- POL2 (DNA polymerase epsilon catalytic subunit)
- DPB3 (DNA polymerase epsilon noncatalytic subunit)
- REX2 (Rex2p)
- DSS1 (exoribonuclease II)
- NGL2 (RNA exonuclease)
- CCR4 (CCR4-NOT core exoribonuclease subunit CCR4)
- POL31 (DNA-directed DNA polymerase delta subunit POL31)
- APN1 (DNA-(apurinic or apyrimidinic site) lyase APN1)
- SSD1 (mRNA-binding translational repressor SSD1)

Identifier: GO:0008408
Synonyms: 3'-5'-exonuclease activity
Parent terms: is a exonuclease activity
Child terms with annotated genes: 3'-5'-RNA exonuclease activity (15); 3'-5'-DNA exonuclease activity (11)
